Set: Vitamin K
Species: Homo sapiens
Database: Enrichr library PhenGenI Association 2021
Set type: genes mapped to variants associated with a trait
Resource: https://www.ncbi.nlm.nih.gov/gap/phegeni

Genes (47):
- AKAP8P1 (A-kinase anchoring protein 8 pseudogene 1)
- ASS1P14 (argininosuccinate synthetase 1 pseudogene 14)
- ATG3P1 (autophagy related 3 pseudogene 1)
- ATP6V1G1P7 (ATPase H+ transporting V1 subunit G1 pseudogene 7)
- CDO1 (cysteine dioxygenase type 1)
- COL22A1 (collagen type XXII alpha 1 chain)
- CPEB4 (cytoplasmic polyadenylation element binding protein 4)
- CRBN (cereblon)
- CTNNA2 (catenin alpha 2)
- CYP4F2 (cytochrome P450 family 4 subfamily F member 2)
- ENSAP1 (endosulfine alpha pseudogene 1)
- FASLG (Fas ligand)
- GSTA8P (glutathione S-transferase alpha 8, pseudogene)
- HSPE1P1 (heat shock protein family E (Hsp10) member 1 pseudogene 1)
- JKAMPP1 (JNK1/MAPK8-associated membrane protein pseudogene 1)
- KCNK9 (potassium two pore domain channel subfamily K member 9)
- LINC01163 (long independently transcribed non-coding RNA 1163)
- MBNL2 (muscleblind like splicing regulator 2)
- MKI67 (marker of proliferation Ki-67)
- PPIAP17 (peptidylprolyl isomerase A pseudogene 17)
- PPP1R14BP5 (protein phosphatase 1 regulatory inhibitor subunit 14B pseudogene 5)
- PPP2R2B-IT1 (PPP2R2B intronic transcript 1)
- RAD23BP2 (RAD23B pseudogene 2)
- REG3A (regenerating family member 3 alpha)
- RPL34P31 (ribosomal protein L34 pseudogene 31)
- RPL35AP15 (ribosomal protein L35a pseudogene 15)
- RPL7P45 (ribosomal protein L7 pseudogene 45)
- RPS17P2 (ribosomal protein S17 pseudogene 2)
- RPS18P10 (ribosomal protein S18 pseudogene 10)
- RPS20P25 (ribosomal protein S20 pseudogene 25)
- RPS3AP23 (RPS3A pseudogene 23)
- SEMA3A (semaphorin 3A)
- SFXN1 (sideroflexin 1)
- SHOX2 (SHOX homeobox 2)
- SLC25A38P1 (SLC25A38 pseudogene 1)
- SLC66A1LP (solute carrier family 66 member 1 like, pseudogene)
- STK32A (serine/threonine kinase 32A)
- SUMF1 (sulfatase modifying factor 1)
- SYT10 (synaptotagmin 10)
- THSD7A (thrombospondin type 1 domain containing 7A)
- TLE1 (TLE family member 1, transcriptional corepressor)
- TMED7 (transmembrane p24 trafficking protein 7)
- TMEM106B (transmembrane protein 106B)
- TMEM14A (transmembrane protein 14A)
- TRMT11 (tRNA methyltransferase 11)
- TUFMP1 (Tu translation elongation factor, mitochondrial pseudogene 1)
- ZPR1 (ZPR1 zinc finger)
